microRNA set: Nxpe2
Species: Mus musculus
Database: miEAA, miRTarBase mature

microRNAs (2):
- mmu-miR-5113
- mmu-miR-384-3p
